# sulfate adenylyltransferase (ATP) activity

Organism: Arabidopsis thaliana
Source: Gene Ontology annotations
Aspect: molecular function
Evidence codes: IEA electronic annotation; IMP mutant phenotype; ISS sequence or structural similarity; TAS traceable author statement

Catalysis of the reaction: sulfate + ATP + H+ = adenosine 5'-phosphosulfate + diphosphate.

Genes annotated directly (4):
- APS4 (Pseudouridine synthase/archaeosine transglycosylase-like family protein): enables, IMP PMID:10806350; IEA; ISS PMID:10806350
- APS2: enables, IMP PMID:8647819; IEA
- APS3 (Pseudouridine synthase/archaeosine transglycosylase-like family protein): enables, IMP PMID:7487067; IEA
- APS1 (ATP sulfurylase 1): enables, TAS PMID:7487067; IEA

Identifier: GO:0004781
Synonyms: ATP:sulfate adenylyltransferase activity; sulphate adenylyltransferase (ATP) activity
Parent terms: is a sulfate adenylyltransferase activity
